Organism: Homo sapiens
Source: Probes & Drugs

Targets (18):
- CCNB1 (cyclin B1): biochemical pActivity 7.6
- CCND1 (cyclin D1): biochemical pActivity 7.05
- CCNT1 (cyclin T1): biochemical pActivity 8.43
- CCNT2 (cyclin T2): biochemical pActivity 9.2
- CDK1 (cyclin dependent kinase 1): inhibitor; biochemical pActivity 7.6
- CDK2 (cyclin dependent kinase 2): inhibitor; biochemical pActivity 6.74
- CDK4 (cyclin dependent kinase 4): biochemical pActivity 7.05
- CDK5 (cyclin dependent kinase 5): inhibitor; biochemical pActivity 6.68
- CDK6 (cyclin dependent kinase 6): inhibitor; biochemical pActivity 6.68
- CDK8 (cyclin dependent kinase 8): inhibitor; biochemical pActivity 7.92
- CDK9 (cyclin dependent kinase 9): inhibitor; biochemical pActivity 7.66
- CSNK1G1 (casein kinase 1 gamma 1): inhibitor; biochemical pActivity 6.96
- DYRK1B (dual specificity tyrosine phosphorylation regulated kinase 1B): inhibitor; biochemical pActivity 7.03
- GSK3A (glycogen synthase kinase 3 alpha): inhibitor; biochemical pActivity 7.77
- GSK3B (glycogen synthase kinase 3 beta): inhibitor; biochemical pActivity 7.15
- LIMK1 (LIM domain kinase 1): inhibitor; biochemical pActivity 7.66
- MAP2K2 (mitogen-activated protein kinase kinase 2): inhibitor; biochemical pActivity 7.06
- PIM1 (Pim-1 proto-oncogene, serine/threonine kinase): inhibitor; biochemical pActivity 7.14

Compound: Voruciclib
